# renal hypomagnesemia 4

Organism: Mus musculus
Source: Alliance of Genome Resources disease annotations
Evidence codes: IEA electronic annotation

A hypomagnesemia characterized by isolated hypomagnesemia due to renal loss with normal serum calcium levels and urinary calcium excretion that has material basis in homozygous mutation in the EGF gene on chromosome 4q25.

Associated genes (1):
- Egf (epidermal growth factor): implicated via orthology, IEA based on EGF (Hsa)

Identifier: DOID:0060882
Synonyms: EGF-RELATED CONDITION; HOMG4; normocalciuric renal hypomagnesemia
Parent terms: is a primary hypomagnesemia; is a renal tubular transport disease
